# Irx2

Organism: Homo sapiens
Source: Harmonizome dataset MotifMap Predicted Transcription Factor Targets
Set type: transcription factor
Association: target gene-transcription factor associations predicted using known transcription factor binding site motifs
Measurement: association by computational motif search

iroquois homeobox 2. IRX2 is a member of the Iroquois homeobox gene family. Members of this family appear to play multiple roles during pattern formation of vertebrate embryos.[supplied by OMIM, Apr 2004] (NCBI Entrez Gene Database, 153572)

Genes (15):
ADAM10, ADGRL3, ANKRD13A, DIMT1, IL38, JAKMIP2, MIR3942, MIR4742, MTDH, NFYC, RBBP6, SENP8, SEPTIN7, ZBTB38, ZEB2
